Organism: Homo sapiens
Source: Enrichr library GeDiPNet 2023
Set type: genes associated with a disease
Resource: http://gedipnet.bicnirrh.res.in/

Genes (12):
- MBTPS2 (membrane bound transcription factor peptidase, site 2)
- SOS1 (SOS Ras/Rac guanine nucleotide exchange factor 1)
- NRAS (NRAS proto-oncogene, GTPase)
- KDF1 (keratinocyte differentiation factor 1)
- KRT16 (keratin 16)
- LRP1 (LDL receptor related protein 1)
- GJA1 (gap junction protein alpha 1)
- KRT81 (keratin 81)
- KRT83 (keratin 83)
- KRT86 (keratin 86)
- WNT10A (Wnt family member 10A)
- BRAF (B-Raf proto-oncogene, serine/threonine kinase)

Set: Keratosis Pilaris
